Class B 2 (Secretin family receptors)
Rattus norvegicus, Reactome, Enrichment Map gene sets

Identifier: R-RNO-373080.1
Note: members projected from human orthologs

Genes (54):
Adcyap1, Adgre1, Adgre5, Adm, Adm2, Calca, Calcb, Calcr, Calcrl, Cd55, Crh, Crhbp, Crhr1, Crhr2, Gcg, Gcgr, Ghrh, Ghrhr, Gip, Gipr, Glp1r, Glp2r, Gnas, Gnb1, Gnb2,
Gnb3, Gnb4, Gnb5, Gng10-ps1, Gng11, Gng12, Gng3, Gng4, Gng5, Gng7, Gng8, Gngt1, Iapp, Pth, Pth1r, Pth2, Pth2r, Pthlh, Ramp1, Ramp2, Ramp3, Sct, Sctr, Ucn, Ucn2,
Ucn3, Vip, Vipr1, Vipr2
